Organism: Homo sapiens
Source: Gene Ontology annotations
Aspect: biological process
Evidence codes: IMP mutant phenotype

Genes annotated directly (4):
- RAB7A (RAB7A, member RAS oncogene family): involved in, IMP PMID:26911690
- VPS4B (vacuolar protein sorting 4 homolog B): involved in, IMP PMID:24105262
- ATP9A (ATPase phospholipid transporting 9A): involved in, IMP PMID:30947313
- PRKN (parkin RBR E3 ubiquitin protein ligase): involved in, IMP PMID:26911690

GO term: negative regulation of exosomal secretion
Any process that stops, prevents or reduces the frequency, rate or extent of exosomal secretion.
Identifier: GO:1903542
Synonyms: down regulation of exosomal secretion; down regulation of exosomal secretory pathway; down regulation of extracellular vesicular exosome secretion; down regulation of secretion of exosome; down-regulation of exosomal secretion; down-regulation of exosomal secretory pathway
Parent terms: is a negative regulation of exocytosis; is a regulation of exosomal secretion
Regulates: negatively regulates exosomal secretion
